Organism: Sus scrofa
Source: Gene Ontology annotations
Aspect: molecular function
Evidence codes: IEA electronic annotation

Genes annotated directly (3):
- TTLL10: enables, IEA
- TTLL3: enables, IEA
- TTLL8: enables, IEA

GO term: protein-glycine ligase activity
Catalysis of the reaction: ATP + glycine + L-glutamyl-[protein] = ADP + glycyl-L-glutamyl-[protein] + H+ + phosphate.
Identifier: GO:0070735
Synonyms: protein glycylase activity
Parent terms: is a acid-amino acid ligase activity; is a catalytic activity, acting on a protein
Child terms with annotated genes: protein-glycine ligase activity, initiating (2); protein-glycine ligase activity, elongating (1)
